STK39 (Homo sapiens): relations recorded in MSigDB transcription factor motif sets

STK39 has its expression controlled by CEBPB; HNF4A; PDX1.